Gene set: cognitive trait
Species: Homo sapiens
Database: Harmonizome dataset GAD Gene-Disease Associations
Description: disease cluster belonging to disease group neurological (Genetic Association Database)
Set type: disease
Association: gene-disease associations curated from genetic association studies
Measurement: genetic association by data aggregation from genome-wide association and other genetic association studies

Genes (8):
APP, GLRX, HSPA9, MSRB2, NDUFS1, NDUFV2, NDUFV3, NOS1
